Organism: Caenorhabditis elegans
Source: WormBase development annotations

Genes expressed at this stage: WBPaper00040986 (56):
alr-1, ama-1, attf-4, C25D7.10, C50F7.5, cdc-5L, ceh-16, ceh-21, ceh-41, ceh-43, ceh-6, cep-1, cnd-1, dhhc-10, die-1, dsl-1, egl-27, egl-5, elt-1, elt-6, eor-1, F21D5.9, fkh-4, gadr-1, ges-1,
glp-1, lin-26, lin-39, lsy-27, mab-5, madf-10, mnm-2, moe-3, myrf-2, nfyb-1, nhr-171, nhr-23, nhr-25, nhr-49, nhr-68, nhr-69, pal-1, pgp-3, pha-4, R144.3, rad-54.L2, rbm-26, saeg-2, sdz-28, sup-37,
swsn-7, tbx-8, tps-2, ttx-3, unc-130, zip-8

Life stage: 532 min post first-cleavage Ce
The time period encompassing the 532nd minute post first cleavage at 20 Centigrade with respect to Sulston's lineage tree.
Identifier: WBls:0000643
Parent terms: is a occurrent; is a C. elegans life stage occurring during 3-fold embryo; part of 3-fold embryo Ce
